Organism: Caenorhabditis elegans
Source: Gene Ontology annotations
Aspect: biological process
Evidence codes: IBA biological aspect of ancestor; IDA direct assay; IGI genetic interaction; IMP mutant phenotype

Genes annotated directly (2):
- scrm-1 (Phospholipid scramblase): involved in, IGI with ced-2 PMID:17401362; IGI with ced-5 PMID:17401362
- ced-8 (Cell death abnormality protein 8): involved in, IMP PMID:23845944; IMP PMID:24225442; IDA PMID:40781244; IBA

GO term: phosphatidylserine exposure on apoptotic cell surface
A phospholipid scrambling process that results in the appearance of phosphatidylserine on the outer leaflet of the plasma membrane of an apoptotic cell, which acts as an 'eat-me' signal for engulfing cells. Phosphatidylserine is exposed on the apoptotic cell surface by a phospholipid scramblase activity.
Identifier: GO:0070782
Synonyms: externalization of phosphatidylserine
Parent terms: is a plasma membrane phospholipid scrambling; part of execution phase of apoptosis
